Organism: Xenopus laevis
Source: Gene Ontology annotations
Aspect: molecular function
Evidence codes: ISS sequence or structural similarity

Genes annotated directly (1):
- psmc2.L (proteasome 26S subunit, ATPase 2 L homeolog): enables, ISS

GO term: proteasome-activating activity
Catalysis of the reaction: ATP + H2O = ADP + phosphate, which promotes unfolding of protein substrates, and channel opening of the core proteasome.
Identifier: GO:0036402
Synonyms: ATPase involved in positive regulation of proteasomal protein catabolic process; proteasomal ATPase activity; proteasome-activating ATPase activity
Parent terms: is a polypeptide conformation or assembly isomerase activity; is a ATP-dependent activity
